Organism: Homo sapiens
Source: Gene Ontology annotations
Aspect: molecular function
Evidence codes: IDA direct assay

Genes annotated directly (1):
- PDE3A (phosphodiesterase 3A): enables, IDA (has input 17beta-estradiol) PMID:31420216

GO term: estrogen binding
Binding to an estrogen.
Identifier: GO:0099130
Parent terms: is a hormone binding
